ZNF652 (zinc finger protein 652)
Homo sapiens, ChEA3 tissue library, breast

Content: genes co-expressed with the factor in samples of this tissue

Co-expressed genes (299):
MRTFB, PHC3, VPS13B, PBX1, ZBTB37, MYO9A, USF3, BPTF, POU2F1, RREB1, UBN2, ALMS1, ZNF91, STXBP4, GPATCH2, TRPS1, ZNF587B, CEP350, ACVR2B, ASH1L, NHLRC2, HELZ, ERBB4, RALGAPA1, TTC3,
ARID2, ARFGEF3, PATJ, MTRNR2L8, RP11-1023L17.1, KAT6B, ZNF460, ZKSCAN1, ADNP, ZNF33A, PSMD10P1, CHD6, HAPSTR1, INO80D, ERBB3, NEBL, MGA, LCOR, TSC1, DOP1B, POLR3GP1, LRBA, POTEI, MIA3, RPL26P3,
TULP4, BAZ2B, HERC1, AC004019.10, PCDHGB9P, LRRC37A2, SNX27, RP11-507F16.1, MDM4, OCLN, ZNF518A, SULT1A1, ATAD2B, MAGI3, FTLP14, OR7E47P, MTRNR2L6, CLMN, HID1, EMP2, SAR1B, KIF27, GCC2, ARSD, ELAPOR1,
AP000769.1, ANKHD1, HMGB1P11, AC026348.1, NCOA1, TRIP11, NCKAP5, SYCP3, NCOA2, SMG1, RP11-71C5.2, PRR14L, LPP, MED13, SYNE2, EFR3B, ZNF254, ZNF736, LMO3, BROX, HECTD4, LRRC75B, STRBP, MTRNR2L10, SCAF11,
MON2, GOLGA2P5, TNRC6C, RP11-157G21.2, BIRC6, ICA1, RP11-680L20.1, GOLGB1, MTRNR2L11, SLC2A10, DEPTOR, DMXL1, SP1, HACD3, ZNF814, ZNF623, DPY19L3, SMIM14, TET2, GGT1, ZBED6, SLX4IP, LONRF2, ZNF236, GRHL2,
VPS13D, RAB3D, SPG11, POGZ, WDFY3, RPRD2, PPIL2, GTF2IRD2B, SFMBT2, STAM2, DDX17, ZNF43, HCAR1, CTD-2014N11.2, BP-2189O9.2, AC023283.1, HEATR5B, ARHGEF38, ZFX, MSI2, PIAS2, AC003989.3, MTRNR2L1, TTC6, ERCC4,
LRRC37A, ZNF280D, PRDM2, ZNF514, SRCIN1, SPATA20, VCPIP1, AKAP9, SPICE1, PCNX2, POTEKP, SYNJ2BP, ZNF609, NOTCH2NLA, CMYA5, POLI, BRWD1, VEZF1, RP11-124L9.2, ALDH6A1, ZNF33B, SCUBE1, DICER1, SHPRH, MAP3K1,
NAALADL2, MCM9, SUZ12P1, FMR1, RBM47, ZBTB41, CHD7, ARID1B, ARHGAP35, CFAP44, TOX4, RP11-491H9.4, SMG1P1, ADGRV1, ZBTB20, SAMD12, CA5B, ATOSA, ACTG1P21, RO60, SHTN1, ASNSP3, MPV17L, AFF3, EHMT1,
PHF20L1, USP34, ATF7IP, TBCK, ZNF66, PHF3, ZC3H11A, ANKS1B, SMG1P3, FBXL17, INTS6, ATP8B1, SECISBP2, PHF8, DAAM1, ZNF100, ZNF407, TDRD5, TTC3P1, ZNF571, ATXN1, SENP2, LCLAT1, FAM76A, PLCB1,
CREBBP, NCOR1, ATXN7, N4BP2L2, RAB11FIP1P1, ZNF292, EEF2K, SFT2D2, NOPCHAP1, ZNF641, TTC39C, BLTP1, ZNF268, DDX3P1, GAB1, GPLD1, TOGARAM1, EMX2, MTCL2, MTHFD2P1, DIP2C-AS1, PPP1R9A, ZNF552, ZNF160, XRN1,
SPATA7, POTEF, SPOPL, ATG2B, ZNF148, ATRX, LRRFIP1P1, USP37, PPM1N, RALGPS1, NBPF19, HMGN1P14, BICRAL, TTC39A, LARGE1, CPLANE1, BP-21264C1.1, ZNF506, LDLRAD4, ZC3H6, TAF1, KBTBD7, FRS2, CH17-64J14.4, CSPP1,
RP11-648L3.1, MBD5, DNAH14, NIPBL, MYO5C, RP11-113I24.1, RP11-95J11.1, ZNF24, OTUD7B, ZNF680, TAOK1, MTRNR2L12, REL, DCUN1D3, FAM110B, RP11-162G10.1, DYRK1A, DNASE1, ZDHHC21, PGBD4, COX6CP15, NSD1, ATP9B, ZNF264
